negative regulation of calcium ion import across plasma membrane
Candidozyma auris, Gene Ontology annotations

Any process that stops, prevents or reduces the frequency, rate or extent of calcium ion import across plasma membrane.

Identifier: GO:1905949
Synonyms: down regulation of calcium ion import across plasma membrane; down-regulation of calcium ion import across plasma membrane; downregulation of calcium ion import across plasma membrane
Parent terms: is a negative regulation of calcium ion import; is a negative regulation of calcium ion transmembrane transport; is a regulation of calcium ion import across plasma membrane
Regulates: negatively regulates calcium ion import across plasma membrane
Aspect: biological process
Evidence codes: IEA electronic annotation

Genes annotated directly (1):
- CNA1: acts upstream of or within, IEA
